Organism: Rattus norvegicus
Source: Alliance of Genome Resources disease annotations
Evidence codes: IEA electronic annotation

Associated genes (2):
- Kif7 (kinesin family member 7): implicated via orthology, IEA based on Kif7 (Mmu)
- Hyls1 (HYLS1, centriolar and ciliogenesis associated): implicated via orthology, IEA based on HYLS1 (Hsa), hyls-1 (Cel)

Disease: hydrolethalus syndrome
A syndrome characterized by multiple fetal developmental defects including polydactyly and central nervous system malformations that results from a single amino acid mutation of D211G of the HYLS1 gene which plays a central role in cilia formation.
Identifier: DOID:0050779
Synonyms: Salonen-Herva-Norio syndrome
Parent terms: is a autosomal recessive disease; is a hydrocephalus; is a polydactyly; is a congenital heart disease; is a syndrome; is a Congenital Hand Deformities
Child terms with annotated genes: hydrolethalus syndrome 1 (1); hydrolethalus syndrome 2 (1)
